Organism: Homo sapiens
Source: GTRD 20.06 (part 3 of 7)
Method: at least one ChIP-seq meta-cluster of the factor in the promoter, -1000 to +100 bp from the transcription start site

Bound genes, continued:
ENSG00000226314, ENSG00000226330, ENSG00000226386, ENSG00000226390, ENSG00000226419, ENSG00000226435, ENSG00000226445, ENSG00000226465, ENSG00000226510, ENSG00000226580, ENSG00000226592, ENSG00000226644, ENSG00000226652, ENSG00000226668, ENSG00000226756, ENSG00000226803, ENSG00000226819, ENSG00000226843, ENSG00000226853, ENSG00000226856, ENSG00000226864, ENSG00000226875, ENSG00000226900, ENSG00000226912, ENSG00000226942,
ENSG00000226944, ENSG00000226952, ENSG00000226954, ENSG00000226965, ENSG00000226968, ENSG00000227014, ENSG00000227036, ENSG00000227110, ENSG00000227141, ENSG00000227175, ENSG00000227195, ENSG00000227262, ENSG00000227295, ENSG00000227313, ENSG00000227398, ENSG00000227432, ENSG00000227438, ENSG00000227482, ENSG00000227487, ENSG00000227492, ENSG00000227508, ENSG00000227540, ENSG00000227543, ENSG00000227589, ENSG00000227634,
ENSG00000227671, ENSG00000227702, ENSG00000227755, ENSG00000227758, ENSG00000227775, ENSG00000227790, ENSG00000227799, ENSG00000227803, ENSG00000227842, ENSG00000227946, ENSG00000227953, ENSG00000227959, ENSG00000228043, ENSG00000228044, ENSG00000228056, ENSG00000228065, ENSG00000228098, ENSG00000228144, ENSG00000228175, ENSG00000228201, ENSG00000228225, ENSG00000228242, ENSG00000228262, ENSG00000228265, ENSG00000228274,
ENSG00000228288, ENSG00000228293, ENSG00000228318, ENSG00000228322, ENSG00000228323, ENSG00000228327, ENSG00000228340, ENSG00000228350, ENSG00000228393, ENSG00000228404, ENSG00000228432, ENSG00000228438, ENSG00000228450, ENSG00000228453, ENSG00000228459, ENSG00000228477, ENSG00000228481, ENSG00000228485, ENSG00000228507, ENSG00000228522, ENSG00000228624, ENSG00000228674, ENSG00000228704, ENSG00000228737, ENSG00000228782,
ENSG00000228791, ENSG00000228801, ENSG00000228829, ENSG00000228835, ENSG00000228903, ENSG00000228917, ENSG00000228918, ENSG00000228968, ENSG00000229083, ENSG00000229162, ENSG00000229167, ENSG00000229204, ENSG00000229291, ENSG00000229334, ENSG00000229345, ENSG00000229386, ENSG00000229388, ENSG00000229401, ENSG00000229407, ENSG00000229473, ENSG00000229492, ENSG00000229498, ENSG00000229550, ENSG00000229582, ENSG00000229625,
ENSG00000229647, ENSG00000229666, ENSG00000229715, ENSG00000229754, ENSG00000229766, ENSG00000229922, ENSG00000229931, ENSG00000229947, ENSG00000229970, ENSG00000230005, ENSG00000230021, ENSG00000230022, ENSG00000230084, ENSG00000230091, ENSG00000230097, ENSG00000230098, ENSG00000230104, ENSG00000230118, ENSG00000230122, ENSG00000230124, ENSG00000230138, ENSG00000230157, ENSG00000230165, ENSG00000230185, ENSG00000230198,
ENSG00000230289, ENSG00000230294, ENSG00000230306, ENSG00000230337, ENSG00000230400, ENSG00000230415, ENSG00000230428, ENSG00000230457, ENSG00000230500, ENSG00000230502, ENSG00000230521, ENSG00000230526, ENSG00000230530, ENSG00000230555, ENSG00000230641, ENSG00000230658, ENSG00000230690, ENSG00000230695, ENSG00000230731, ENSG00000230866, ENSG00000230910, ENSG00000230914, ENSG00000230955, ENSG00000231082, ENSG00000231086,
ENSG00000231154, ENSG00000231160, ENSG00000231170, ENSG00000231188, ENSG00000231210, ENSG00000231240, ENSG00000231292, ENSG00000231294, ENSG00000231304, ENSG00000231362, ENSG00000231369, ENSG00000231441, ENSG00000231468, ENSG00000231513, ENSG00000231536, ENSG00000231566, ENSG00000231584, ENSG00000231622, ENSG00000231625, ENSG00000231711, ENSG00000231715, ENSG00000231793, ENSG00000231799, ENSG00000231840, ENSG00000231856,
ENSG00000231881, ENSG00000231909, ENSG00000231920, ENSG00000231926, ENSG00000231933, ENSG00000232022, ENSG00000232044, ENSG00000232046, ENSG00000232057, ENSG00000232065, ENSG00000232098, ENSG00000232104, ENSG00000232121, ENSG00000232202, ENSG00000232212, ENSG00000232240, ENSG00000232259, ENSG00000232298, ENSG00000232412, ENSG00000232445, ENSG00000232465, ENSG00000232480, ENSG00000232504, ENSG00000232528, ENSG00000232675,
ENSG00000232698, ENSG00000232722, ENSG00000232874, ENSG00000232879, ENSG00000232912, ENSG00000232947, ENSG00000232983, ENSG00000233008, ENSG00000233021, ENSG00000233047, ENSG00000233058, ENSG00000233108, ENSG00000233124, ENSG00000233203, ENSG00000233211, ENSG00000233246, ENSG00000233292, ENSG00000233366, ENSG00000233396, ENSG00000233480, ENSG00000233483, ENSG00000233487, ENSG00000233529, ENSG00000233613, ENSG00000233644,
ENSG00000233664, ENSG00000233672, ENSG00000233673, ENSG00000233684, ENSG00000233723, ENSG00000233737, ENSG00000233797, ENSG00000233806, ENSG00000233825, ENSG00000233850, ENSG00000233858, ENSG00000233871, ENSG00000233877, ENSG00000233891, ENSG00000233937, ENSG00000233975, ENSG00000234001, ENSG00000234076, ENSG00000234168, ENSG00000234177, ENSG00000234233, ENSG00000234261, ENSG00000234323, ENSG00000234336, ENSG00000234350,
ENSG00000234476, ENSG00000234494, ENSG00000234509, ENSG00000234567, ENSG00000234569, ENSG00000234571, ENSG00000234624, ENSG00000234636, ENSG00000234678, ENSG00000234688, ENSG00000234690, ENSG00000234695, ENSG00000234699, ENSG00000234721, ENSG00000234775, ENSG00000234784, ENSG00000235009, ENSG00000235013, ENSG00000235021, ENSG00000235042, ENSG00000235043, ENSG00000235058, ENSG00000235083, ENSG00000235084, ENSG00000235108,
ENSG00000235151, ENSG00000235159, ENSG00000235189, ENSG00000235200, ENSG00000235214, ENSG00000235280, ENSG00000235354, ENSG00000235491, ENSG00000235494, ENSG00000235501, ENSG00000235510, ENSG00000235586, ENSG00000235645, ENSG00000235663, ENSG00000235910, ENSG00000235924, ENSG00000235994, ENSG00000236008, ENSG00000236017, ENSG00000236021, ENSG00000236094, ENSG00000236146, ENSG00000236153, ENSG00000236156, ENSG00000236164,
ENSG00000236200, ENSG00000236208, ENSG00000236255, ENSG00000236262, ENSG00000236269, ENSG00000236318, ENSG00000236333, ENSG00000236347, ENSG00000236354, ENSG00000236382, ENSG00000236394, ENSG00000236411, ENSG00000236480, ENSG00000236514, ENSG00000236519, ENSG00000236591, ENSG00000236643, ENSG00000236658, ENSG00000236677, ENSG00000236751, ENSG00000236773, ENSG00000236807, ENSG00000236857, ENSG00000236894, ENSG00000237004,
ENSG00000237054, ENSG00000237074, ENSG00000237118, ENSG00000237137, ENSG00000237200, ENSG00000237265, ENSG00000237276, ENSG00000237298, ENSG00000237301, ENSG00000237352, ENSG00000237436, ENSG00000237438, ENSG00000237460, ENSG00000237499, ENSG00000237517, ENSG00000237555, ENSG00000237617, ENSG00000237620, ENSG00000237663, ENSG00000237669, ENSG00000237701, ENSG00000237753, ENSG00000237797, ENSG00000237844, ENSG00000237854,
ENSG00000237879, ENSG00000237892, ENSG00000237945, ENSG00000237980, ENSG00000237982, ENSG00000238045, ENSG00000238058, ENSG00000238123, ENSG00000238164, ENSG00000238166, ENSG00000238221, ENSG00000238224, ENSG00000238266, ENSG00000238279, ENSG00000238287, ENSG00000238290, ENSG00000239218, ENSG00000239265, ENSG00000239332, ENSG00000239405, ENSG00000239445, ENSG00000239500, ENSG00000239523, ENSG00000239899, ENSG00000239911,
ENSG00000239926, ENSG00000239969, ENSG00000239995, ENSG00000240050, ENSG00000240063, ENSG00000240338, ENSG00000240429, ENSG00000240790, ENSG00000240875, ENSG00000240935, ENSG00000241146, ENSG00000241456, ENSG00000241622, ENSG00000241690, ENSG00000241907, ENSG00000241990, ENSG00000242073, ENSG00000242136, ENSG00000242147, ENSG00000242162, ENSG00000242242, ENSG00000242337, ENSG00000242686, ENSG00000242797, ENSG00000242849,
ENSG00000242911, ENSG00000243022, ENSG00000243193, ENSG00000243440, ENSG00000243479, ENSG00000243501, ENSG00000243620, ENSG00000243675, ENSG00000243680, ENSG00000243766, ENSG00000243832, ENSG00000243993, ENSG00000244036, ENSG00000244142, ENSG00000244239, ENSG00000244286, ENSG00000244300, ENSG00000244331, ENSG00000244422, ENSG00000244513, ENSG00000244541, ENSG00000244560, ENSG00000244573, ENSG00000244619, ENSG00000244627,
ENSG00000244879, ENSG00000245059, ENSG00000245281, ENSG00000245322, ENSG00000245330, ENSG00000245526, ENSG00000245552, ENSG00000245694, ENSG00000245750, ENSG00000245768, ENSG00000245904, ENSG00000245910, ENSG00000246095, ENSG00000246100, ENSG00000246250, ENSG00000246263, ENSG00000246323, ENSG00000246560, ENSG00000246627, ENSG00000246877, ENSG00000246889, ENSG00000247199, ENSG00000247317, ENSG00000247324, ENSG00000247381,
ENSG00000247699, ENSG00000247735, ENSG00000248050, ENSG00000248092, ENSG00000248101, ENSG00000248127, ENSG00000248128, ENSG00000248235, ENSG00000248275, ENSG00000248293, ENSG00000248334, ENSG00000248351, ENSG00000248503, ENSG00000248521, ENSG00000248587, ENSG00000248727, ENSG00000248750, ENSG00000248767, ENSG00000248840, ENSG00000248846, ENSG00000248861, ENSG00000248903, ENSG00000248909, ENSG00000248925, ENSG00000248986,
ENSG00000248993, ENSG00000248996, ENSG00000249055, ENSG00000249084, ENSG00000249085, ENSG00000249112, ENSG00000249116, ENSG00000249141, ENSG00000249216, ENSG00000249240, ENSG00000249249, ENSG00000249271, ENSG00000249319, ENSG00000249332, ENSG00000249378, ENSG00000249494, ENSG00000249514, ENSG00000249540, ENSG00000249572, ENSG00000249590, ENSG00000249599, ENSG00000249650, ENSG00000249669, ENSG00000249673, ENSG00000249679,
ENSG00000249738, ENSG00000249740, ENSG00000249846, ENSG00000249898, ENSG00000249942, ENSG00000249996, ENSG00000250061, ENSG00000250103, ENSG00000250105, ENSG00000250159, ENSG00000250222, ENSG00000250238, ENSG00000250247, ENSG00000250258, ENSG00000250282, ENSG00000250299, ENSG00000250309, ENSG00000250339, ENSG00000250343, ENSG00000250344, ENSG00000250362, ENSG00000250385, ENSG00000250424, ENSG00000250432, ENSG00000250448,
ENSG00000250496, ENSG00000250522, ENSG00000250529, ENSG00000250538, ENSG00000250602, ENSG00000250622, ENSG00000250634, ENSG00000250644, ENSG00000250677, ENSG00000250684, ENSG00000250692, ENSG00000250770, ENSG00000250850, ENSG00000250929, ENSG00000250938, ENSG00000250979, ENSG00000250984, ENSG00000250986, ENSG00000250999, ENSG00000251131, ENSG00000251151, ENSG00000251161, ENSG00000251184, ENSG00000251196, ENSG00000251298,
ENSG00000251301, ENSG00000251322, ENSG00000251396, ENSG00000251445, ENSG00000251450, ENSG00000251461, ENSG00000251516, ENSG00000251526, ENSG00000251535, ENSG00000251537, ENSG00000251604, ENSG00000251675, ENSG00000252139, ENSG00000252200, ENSG00000252211, ENSG00000252850, ENSG00000253120, ENSG00000253125, ENSG00000253196, ENSG00000253242, ENSG00000253266, ENSG00000253320, ENSG00000253330, ENSG00000253338, ENSG00000253379,
ENSG00000253390, ENSG00000253395, ENSG00000253410, ENSG00000253428, ENSG00000253434, ENSG00000253445, ENSG00000253455, ENSG00000253477, ENSG00000253481, ENSG00000253483, ENSG00000253516, ENSG00000253535, ENSG00000253549, ENSG00000253552, ENSG00000253555, ENSG00000253563, ENSG00000253569, ENSG00000253582, ENSG00000253590, ENSG00000253603, ENSG00000253631, ENSG00000253633, ENSG00000253653, ENSG00000253660, ENSG00000253669,
ENSG00000253688, ENSG00000253695, ENSG00000253698, ENSG00000253702, ENSG00000253720, ENSG00000253771, ENSG00000253784, ENSG00000253817, ENSG00000253819, ENSG00000253852, ENSG00000253893, ENSG00000253919, ENSG00000253959, ENSG00000253981, ENSG00000254027, ENSG00000254100, ENSG00000254103, ENSG00000254105, ENSG00000254120, ENSG00000254192, ENSG00000254255, ENSG00000254271, ENSG00000254275, ENSG00000254279, ENSG00000254286,
ENSG00000254308, ENSG00000254310, ENSG00000254314, ENSG00000254333, ENSG00000254348, ENSG00000254363, ENSG00000254367, ENSG00000254427, ENSG00000254483, ENSG00000254610, ENSG00000254635, ENSG00000254670, ENSG00000254692, ENSG00000254699, ENSG00000254732, ENSG00000254760, ENSG00000254779, ENSG00000254791, ENSG00000254854, ENSG00000254860, ENSG00000254883, ENSG00000254887, ENSG00000254929, ENSG00000254943, ENSG00000255045,
ENSG00000255050, ENSG00000255054, ENSG00000255073, ENSG00000255104, ENSG00000255121, ENSG00000255136, ENSG00000255139, ENSG00000255145, ENSG00000255147, ENSG00000255159, ENSG00000255182, ENSG00000255198, ENSG00000255210, ENSG00000255226, ENSG00000255234, ENSG00000255236, ENSG00000255254, ENSG00000255292, ENSG00000255339, ENSG00000255354, ENSG00000255403, ENSG00000255427, ENSG00000255432, ENSG00000255439, ENSG00000255507,
ENSG00000255508, ENSG00000255513, ENSG00000255517, ENSG00000255519, ENSG00000255552, ENSG00000255568, ENSG00000255585, ENSG00000255595, ENSG00000255606, ENSG00000255627, ENSG00000255663, ENSG00000255669, ENSG00000255730, ENSG00000255835, ENSG00000255864, ENSG00000255872, ENSG00000255916, ENSG00000255921, ENSG00000255949, ENSG00000255958, ENSG00000255965, ENSG00000255966, ENSG00000255968, ENSG00000255992, ENSG00000256030,
ENSG00000256100, ENSG00000256128, ENSG00000256164, ENSG00000256196, ENSG00000256206, ENSG00000256248, ENSG00000256372, ENSG00000256377, ENSG00000256407, ENSG00000256500, ENSG00000256514, ENSG00000256540, ENSG00000256591, ENSG00000256594, ENSG00000256632, ENSG00000256633, ENSG00000256637, ENSG00000256661, ENSG00000256717, ENSG00000256720, ENSG00000256725, ENSG00000256742, ENSG00000256803, ENSG00000256810, ENSG00000256825,
ENSG00000256904, ENSG00000256925, ENSG00000256950, ENSG00000256966, ENSG00000256969, ENSG00000256982, ENSG00000256987, ENSG00000257048, ENSG00000257052, ENSG00000257097, ENSG00000257129, ENSG00000257135, ENSG00000257137, ENSG00000257221, ENSG00000257252, ENSG00000257287, ENSG00000257303, ENSG00000257327, ENSG00000257341, ENSG00000257355, ENSG00000257364, ENSG00000257379, ENSG00000257433, ENSG00000257488, ENSG00000257489,
ENSG00000257512, ENSG00000257520, ENSG00000257622, ENSG00000257680, ENSG00000257681, ENSG00000257718, ENSG00000257767, ENSG00000257808, ENSG00000257830, ENSG00000257839, ENSG00000257847, ENSG00000257921, ENSG00000257935, ENSG00000257953, ENSG00000257956, ENSG00000258017, ENSG00000258082, ENSG00000258086, ENSG00000258101, ENSG00000258114, ENSG00000258130, ENSG00000258159, ENSG00000258168, ENSG00000258186, ENSG00000258230,
ENSG00000258256, ENSG00000258285, ENSG00000258311, ENSG00000258325, ENSG00000258384, ENSG00000258404, ENSG00000258411, ENSG00000258446, ENSG00000258457, ENSG00000258465, ENSG00000258474, ENSG00000258503, ENSG00000258507, ENSG00000258539, ENSG00000258568, ENSG00000258569, ENSG00000258611, ENSG00000258620, ENSG00000258623, ENSG00000258633, ENSG00000258636, ENSG00000258653, ENSG00000258657, ENSG00000258658, ENSG00000258665,
ENSG00000258666, ENSG00000258674, ENSG00000258675, ENSG00000258677, ENSG00000258689, ENSG00000258691, ENSG00000258704, ENSG00000258728, ENSG00000258741, ENSG00000258754, ENSG00000258777, ENSG00000258790, ENSG00000258793, ENSG00000258881, ENSG00000258924, ENSG00000258957, ENSG00000258982, ENSG00000258999, ENSG00000259031, ENSG00000259053, ENSG00000259060, ENSG00000259066, ENSG00000259080, ENSG00000259086, ENSG00000259088,
ENSG00000259115, ENSG00000259132, ENSG00000259155, ENSG00000259164, ENSG00000259171, ENSG00000259215, ENSG00000259235, ENSG00000259242, ENSG00000259251, ENSG00000259275, ENSG00000259280, ENSG00000259296, ENSG00000259316, ENSG00000259319, ENSG00000259342, ENSG00000259347, ENSG00000259349, ENSG00000259354, ENSG00000259370, ENSG00000259372, ENSG00000259374, ENSG00000259409, ENSG00000259421, ENSG00000259424, ENSG00000259441,
ENSG00000259461, ENSG00000259467, ENSG00000259475, ENSG00000259522, ENSG00000259562, ENSG00000259577, ENSG00000259579, ENSG00000259591, ENSG00000259595, ENSG00000259603, ENSG00000259621, ENSG00000259641, ENSG00000259669, ENSG00000259685, ENSG00000259687, ENSG00000259700, ENSG00000259702, ENSG00000259712, ENSG00000259725, ENSG00000259753, ENSG00000259781, ENSG00000259784, ENSG00000259788, ENSG00000259799, ENSG00000259826,
ENSG00000259827, ENSG00000259843, ENSG00000259863, ENSG00000259867, ENSG00000259923, ENSG00000259929, ENSG00000260000, ENSG00000260005, ENSG00000260007, ENSG00000260018, ENSG00000260031, ENSG00000260057, ENSG00000260081, ENSG00000260093, ENSG00000260101, ENSG00000260104, ENSG00000260148, ENSG00000260156, ENSG00000260173, ENSG00000260213, ENSG00000260219, ENSG00000260233, ENSG00000260249, ENSG00000260274, ENSG00000260281,
ENSG00000260282, ENSG00000260328, ENSG00000260338, ENSG00000260342, ENSG00000260352, ENSG00000260430, ENSG00000260443, ENSG00000260469, ENSG00000260475, ENSG00000260493, ENSG00000260498, ENSG00000260519, ENSG00000260526, ENSG00000260537, ENSG00000260549, ENSG00000260565, ENSG00000260572, ENSG00000260608, ENSG00000260641, ENSG00000260650, ENSG00000260657, ENSG00000260669, ENSG00000260714, ENSG00000260729, ENSG00000260742,
ENSG00000260774, ENSG00000260778, ENSG00000260803, ENSG00000260836, ENSG00000260851, ENSG00000260874, ENSG00000260892, ENSG00000260899, ENSG00000260908, ENSG00000260909, ENSG00000260924, ENSG00000260927, ENSG00000260944, ENSG00000260976, ENSG00000260992, ENSG00000261002, ENSG00000261029, ENSG00000261067, ENSG00000261080, ENSG00000261147, ENSG00000261220, ENSG00000261226, ENSG00000261227, ENSG00000261242, ENSG00000261265,
ENSG00000261303, ENSG00000261348, ENSG00000261416, ENSG00000261420, ENSG00000261423, ENSG00000261427, ENSG00000261431, ENSG00000261485, ENSG00000261487, ENSG00000261496, ENSG00000261514, ENSG00000261553, ENSG00000261574, ENSG00000261595, ENSG00000261691, ENSG00000261759, ENSG00000261793, ENSG00000261821, ENSG00000261832, ENSG00000261884, ENSG00000261886, ENSG00000262001, ENSG00000262099, ENSG00000262141, ENSG00000262302,
ENSG00000262304, ENSG00000262352, ENSG00000262481, ENSG00000262560, ENSG00000262583, ENSG00000262633, ENSG00000262660, ENSG00000262691, ENSG00000262703, ENSG00000262708, ENSG00000262810, ENSG00000262879, ENSG00000262880, ENSG00000262962, ENSG00000263020, ENSG00000263063, ENSG00000263146, ENSG00000263212, ENSG00000263293, ENSG00000263307, ENSG00000263312, ENSG00000263326, ENSG00000263345, ENSG00000263368, ENSG00000263370,
ENSG00000263585, ENSG00000263620, ENSG00000263627, ENSG00000263709, ENSG00000263809, ENSG00000263884, ENSG00000263917, ENSG00000263958, ENSG00000263963, ENSG00000264070, ENSG00000264093, ENSG00000264189, ENSG00000264193, ENSG00000264300, ENSG00000264340, ENSG00000264345, ENSG00000264443, ENSG00000264488, ENSG00000264538, ENSG00000264545, ENSG00000264589, ENSG00000264630, ENSG00000264655, ENSG00000264668, ENSG00000264772,
ENSG00000264860, ENSG00000264914, ENSG00000264920, ENSG00000265008, ENSG00000265028, ENSG00000265257, ENSG00000265316, ENSG00000265342, ENSG00000265451, ENSG00000265888, ENSG00000265982, ENSG00000266013, ENSG00000266101, ENSG00000266190, ENSG00000266202, ENSG00000266256, ENSG00000266304, ENSG00000266486, ENSG00000266501, ENSG00000266527, ENSG00000266575, ENSG00000266673, ENSG00000266718, ENSG00000266824, ENSG00000266904,
ENSG00000266910, ENSG00000266913, ENSG00000266929, ENSG00000266955, ENSG00000266969, ENSG00000267001, ENSG00000267002, ENSG00000267036, ENSG00000267046, ENSG00000267047, ENSG00000267120, ENSG00000267121, ENSG00000267125, ENSG00000267129, ENSG00000267147, ENSG00000267166, ENSG00000267173, ENSG00000267174, ENSG00000267179, ENSG00000267188, ENSG00000267220, ENSG00000267228, ENSG00000267239, ENSG00000267241, ENSG00000267245,
ENSG00000267261, ENSG00000267278, ENSG00000267280, ENSG00000267282, ENSG00000267299, ENSG00000267303, ENSG00000267312, ENSG00000267314, ENSG00000267321, ENSG00000267322, ENSG00000267332, ENSG00000267334, ENSG00000267340, ENSG00000267360, ENSG00000267395, ENSG00000267416, ENSG00000267422, ENSG00000267432, ENSG00000267436, ENSG00000267477, ENSG00000267506, ENSG00000267519, ENSG00000267530, ENSG00000267532, ENSG00000267552,
ENSG00000267581, ENSG00000267582, ENSG00000267583, ENSG00000267594, ENSG00000267598, ENSG00000267609, ENSG00000267658, ENSG00000267691, ENSG00000267692, ENSG00000267699, ENSG00000267713, ENSG00000267737, ENSG00000267740, ENSG00000267748, ENSG00000267750, ENSG00000267751, ENSG00000267764, ENSG00000267786, ENSG00000267794, ENSG00000267797, ENSG00000267799, ENSG00000267852, ENSG00000267858, ENSG00000267905, ENSG00000267952,
ENSG00000267986, ENSG00000268061, ENSG00000268107, ENSG00000268133, ENSG00000268157, ENSG00000268163, ENSG00000268173, ENSG00000268186, ENSG00000268230, ENSG00000268266, ENSG00000268279, ENSG00000268364, ENSG00000268434, ENSG00000268505, ENSG00000268510, ENSG00000268564, ENSG00000268575, ENSG00000268614, ENSG00000268643, ENSG00000268744, ENSG00000268750, ENSG00000268790, ENSG00000268797, ENSG00000268858, ENSG00000268869,
ENSG00000268870, ENSG00000268889, ENSG00000269014, ENSG00000269019, ENSG00000269035, ENSG00000269038, ENSG00000269054, ENSG00000269107, ENSG00000269139, ENSG00000269145, ENSG00000269172, ENSG00000269242, ENSG00000269303, ENSG00000269388, ENSG00000269473, ENSG00000269476, ENSG00000269514, ENSG00000269516, ENSG00000269519, ENSG00000269533, ENSG00000269549, ENSG00000269646, ENSG00000269681, ENSG00000269749, ENSG00000269755,
ENSG00000269859, ENSG00000269896, ENSG00000269921, ENSG00000269954, ENSG00000269961, ENSG00000270024, ENSG00000270084, ENSG00000270110, ENSG00000270136, ENSG00000270177, ENSG00000270249, ENSG00000270252, ENSG00000270269, ENSG00000270330, ENSG00000270344, ENSG00000270412, ENSG00000270419, ENSG00000270504, ENSG00000270542, ENSG00000270549, ENSG00000270562, ENSG00000270604, ENSG00000270607, ENSG00000270673, ENSG00000270699,
ENSG00000270705, ENSG00000270761, ENSG00000270780, ENSG00000270868, ENSG00000270874, ENSG00000270876, ENSG00000270892, ENSG00000270919, ENSG00000271040, ENSG00000271064, ENSG00000271071, ENSG00000271086, ENSG00000271099, ENSG00000271119, ENSG00000271192, ENSG00000271200, ENSG00000271250, ENSG00000271335, ENSG00000271361, ENSG00000271380, ENSG00000271443, ENSG00000271474, ENSG00000271482, ENSG00000271483, ENSG00000271569,
ENSG00000271576, ENSG00000271581, ENSG00000271618, ENSG00000271631, ENSG00000271680, ENSG00000271698, ENSG00000271714, ENSG00000271741, ENSG00000271784, ENSG00000271810, ENSG00000271853, ENSG00000271855, ENSG00000271857, ENSG00000271874, ENSG00000271880, ENSG00000271888, ENSG00000271938, ENSG00000271949, ENSG00000271959, ENSG00000271991, ENSG00000272057, ENSG00000272081, ENSG00000272086, ENSG00000272104, ENSG00000272139,
ENSG00000272145, ENSG00000272146, ENSG00000272162, ENSG00000272172, ENSG00000272192, ENSG00000272195, ENSG00000272259, ENSG00000272269, ENSG00000272273, ENSG00000272277, ENSG00000272282, ENSG00000272384, ENSG00000272410, ENSG00000272459, ENSG00000272523, ENSG00000272524, ENSG00000272525, ENSG00000272556, ENSG00000272562, ENSG00000272617, ENSG00000272647, ENSG00000272657, ENSG00000272662, ENSG00000272663, ENSG00000272677,
ENSG00000272679, ENSG00000272692, ENSG00000272710, ENSG00000272721, ENSG00000272734, ENSG00000272741, ENSG00000272752, ENSG00000272762, ENSG00000272772, ENSG00000272789, ENSG00000272815, ENSG00000272853, ENSG00000272888, ENSG00000272894, ENSG00000272896, ENSG00000272916, ENSG00000272921, ENSG00000272931, ENSG00000272933, ENSG00000272969, ENSG00000272980, ENSG00000273004, ENSG00000273015, ENSG00000273025, ENSG00000273047,
ENSG00000273049, ENSG00000273084, ENSG00000273106, ENSG00000273129, ENSG00000273154, ENSG00000273155, ENSG00000273167, ENSG00000273179, ENSG00000273184, ENSG00000273217, ENSG00000273249, ENSG00000273269, ENSG00000273270, ENSG00000273297, ENSG00000273299, ENSG00000273341, ENSG00000273345, ENSG00000273432, ENSG00000273472, ENSG00000273537, ENSG00000273571, ENSG00000273596, ENSG00000273654, ENSG00000273674, ENSG00000273724,
ENSG00000273734, ENSG00000273750, ENSG00000273784, ENSG00000273796, ENSG00000273812, ENSG00000273908, ENSG00000273961, ENSG00000274114, ENSG00000274150, ENSG00000274225, ENSG00000274259, ENSG00000274269, ENSG00000274310, ENSG00000274317, ENSG00000274322, ENSG00000274430, ENSG00000274547, ENSG00000274605, ENSG00000274740, ENSG00000274755, ENSG00000274760, ENSG00000274798, ENSG00000274874, ENSG00000274922, ENSG00000274934,
ENSG00000275011, ENSG00000275038, ENSG00000275069, ENSG00000275157, ENSG00000275161, ENSG00000275198, ENSG00000275210, ENSG00000275294, ENSG00000275372, ENSG00000275387, ENSG00000275406, ENSG00000275437, ENSG00000275468, ENSG00000275502, ENSG00000275527, ENSG00000275559, ENSG00000275613, ENSG00000275634, ENSG00000275645, ENSG00000275646, ENSG00000275666, ENSG00000275674, ENSG00000275871, ENSG00000276058, ENSG00000276087,
ENSG00000276089, ENSG00000276116, ENSG00000276141, ENSG00000276156, ENSG00000276210, ENSG00000276302, ENSG00000276418, ENSG00000276530, ENSG00000276576, ENSG00000276609, ENSG00000276673, ENSG00000276685, ENSG00000276718, ENSG00000276763, ENSG00000276771, ENSG00000276784, ENSG00000276958, ENSG00000276991, ENSG00000277013, ENSG00000277035, ENSG00000277072, ENSG00000277108, ENSG00000277119, ENSG00000277142, ENSG00000277269,
ENSG00000277444, ENSG00000277460, ENSG00000277469, ENSG00000277502, ENSG00000277511, ENSG00000277524, ENSG00000277542, ENSG00000277583, ENSG00000277602, ENSG00000277718, ENSG00000277737, ENSG00000277782, ENSG00000277830, ENSG00000277971, ENSG00000277986, ENSG00000278013, ENSG00000278039, ENSG00000278050, ENSG00000278144, ENSG00000278334, ENSG00000278388, ENSG00000278400, ENSG00000278621, ENSG00000278708, ENSG00000278773,
ENSG00000278791, ENSG00000278822, ENSG00000278918, ENSG00000278922, ENSG00000278952, ENSG00000278957, ENSG00000278966, ENSG00000278973, ENSG00000278986, ENSG00000278993, ENSG00000279005, ENSG00000279029, ENSG00000279035, ENSG00000279036, ENSG00000279049, ENSG00000279063, ENSG00000279065, ENSG00000279066, ENSG00000279068, ENSG00000279073, ENSG00000279075, ENSG00000279086, ENSG00000279093, ENSG00000279113, ENSG00000279117

Factor: TFAP2A (transcription factor AP-2 alpha)
